Organism: Homo sapiens
Source: Probes & Drugs

Targets (4):
- JAK2 (Janus kinase 2): biochemical pActivity 8.1
- JAK1 (Janus kinase 1): biochemical pActivity 7.68
- JAK3 (Janus kinase 3): biochemical pActivity 5.98
- TYK2 (tyrosine kinase 2): biochemical pActivity 8.22; cellular pActivity 8.22

Compound: PF-06826647
